Organism: Mus musculus
Source: miEAA, miRTarBase mature

microRNAs (3):
- mmu-miR-124-3p
- mmu-miR-17-5p
- mmu-miR-301b-3p

microRNA set: Usp3
